# decreased keratinocyte proliferation

Organism: Mus musculus
Source: Mouse Genome Informatics, Mammalian Phenotype annotations of single-gene genotypes

reduction in the expansion rate of keratinocytes by cell division

Genes whose perturbation gives this phenotype (14):
- Tnf (tumor necrosis factor): Tnf<tm1Gkl>/Tnf<tm1Gkl> PMID:10395330
- Pkp1 (plakophilin 1): Pkp1<tm2d(KOMP)Wtsi>/Pkp1<tm2d(KOMP)Wtsi> PMID:27033150
- Ppard (peroxisome proliferator activator receptor delta): Ppard<tm1Wwah>/Ppard<tm1Wwah> PMID:15713628
- Shh (sonic hedgehog signaling molecule): Shh<tm1Amc>/Shh<tm1Amc> PMID:9768363
- Trp63 (transformation related protein 63): Trp63<tm1Sin>/Trp63<tm1Sin> PMID:22274697; Trp63<tm3Aam>/Trp63<+> PMID:23775923; Trp63<tm3.1Aam>/Trp63<+> PMID:23775923
- Cdkn1b (cyclin dependent kinase inhibitor 1B): Cdkn1b<tm1Jro>/Cdkn1b<tm1Jro> PMID:11565035
- Slc35e1 (solute carrier family 35, member E1): Slc35e1<em1Cya>/Slc35e1<em1Cya> PMID:37296095
- Ift27 (intraflagellar transport 27): Ift27<tm1a(EUCOMM)Hmgu>/Ift27<tm1a(EUCOMM)Hmgu> PMID:26023097
- Itgb3 (integrin beta 3): Itgb3<tm1Hyn>/Itgb3<tm1Hyn> PMID:15654327
- Tincr (TINCR ubiquitin domain containing): Tincr<em1Kei>/Tincr<em1Kei> PMID:34351912
- Itih5 (inter-alpha-trypsin inhibitor, heavy chain 5): Itih5<tm1Jmba>/Itih5<tm1Jmba> PMID:25809190
- Ppp1r13l (protein phosphatase 1, regulatory subunit 13 like): Ppp1r13l<tm1.1Xlu>/Ppp1r13l<tm1.1Xlu> PMID:21930934
- Il17c (interleukin 17C): Il17c<tm1Lex>/Il17c<tm1Lex> PMID:21993848
- Fermt1 (fermitin family member 1): Fermt1<tm1Ref>/Fermt1<tm1Ref> PMID:19057668

Identifier: MP:0009584
Synonyms: reduced keratinocyte proliferation
Parent terms: is a decreased cell proliferation; is a abnormal keratinocyte proliferation
